Organism: Mus musculus
Source: Enrichr library MGI Mammalian Phenotype Level 4 2024
Set type: genes associated with a phenotype
Resource: http://www.informatics.jax.org/

Genes (12):
- Bmf (BCL2 modifying factor)
- Birc3 (baculoviral IAP repeat-containing 3)
- Dusp4 (dual specificity phosphatase 4)
- Nr4a1 (nuclear receptor subfamily 4, group A, member 1)
- Tlr7 (toll-like receptor 7)
- Cxcr4 (C-X-C motif chemokine receptor 4)
- S1pr2 (sphingosine-1-phosphate receptor 2)
- Fcgr2b (Fc receptor, IgG, low affinity IIb)
- Bcl2l11 (BCL2 like 11)
- Fas (Fas cell surface death receptor)
- Ptpn22 (protein tyrosine phosphatase, non-receptor type 22 (lymphoid))
- Smad3 (SMAD family member 3)

Gene list: Decreased B Cell Apoptosis MP:0008783
